acyl-CoA biosynthetic process
Homo sapiens, Harmonizome dataset GO Biological Process Annotations 2025

The chemical reactions and pathways resulting in the formation of acyl-CoA, any derivative of coenzyme A in which the sulfhydryl group is in thiolester linkage with an acyl group. (Gene Ontology, GO_0071616)

Link: http://amigo.geneontology.org/amigo/term/GO:0071616
Set type: biological process
Association: gene-biological process associations from curated gene annotations
Measurement: association by literature curation

Genes (15):
- ACACA (acetyl-CoA carboxylase alpha)
- ACLY (ATP citrate lyase)
- ACSS1 (acyl-CoA synthetase short chain family member 1)
- ACSS2 (acyl-CoA synthetase short chain family member 2)
- CBR4 (carbonyl reductase 4)
- DIP2A (DIP2 acetate--CoA ligase A)
- FASN (fatty acid synthase)
- GCDH (glutaryl-CoA dehydrogenase)
- HTD2 (hydroxyacyl-thioester dehydratase type 2)
- MLYCD (malonyl-CoA decarboxylase)
- PPCS (phosphopantothenoylcysteine synthetase)
- PPT1 (palmitoyl-protein thioesterase 1)
- PPT2 (palmitoyl-protein thioesterase 2)
- SLC27A2 (solute carrier family 27 member 2)
- SOAT1 (sterol O-acyltransferase 1)
